Infantile nephropathic cystinosis
Homo sapiens, Orphanet rare diseases and associated genes

A subtype of cystinosis characterized by an accumulation of cystine in the organs and tissues, particularly in the kidneys and eyes, and that clinically manifests from infancy with renal Fanconi syndrome, photophobia, hypothyroidism, impaired growth and rickets, in addition to various other systemic effects. Progressive extra-renal manifestations include hypothyroidism, hypogonadism and male infertility, insulin-dependent diabetes, hepatosplenomegaly with portal hypertension, muscle involvement with distal muscle weakness and atrophy, pharyngeal and oral dysfunction, swallowing difficulties, cerebral involvement with hypotonia, speech and walking difficulties, and cerebellar syndrome.

Identifier: ORPHA:411629
Parent terms: is a Cystinosis; is a Nephropathy secondary to a storage or other metabolic disease; is a Rare disorder potentially indicated for kidney transplant

Associated genes (1):
- CTNS (cystinosin, lysosomal cystine transporter): disease-causing germline mutation(s), PMID:20301574
